# 15831674-Table2

Organism: Homo sapiens
Source: Harmonizome dataset GeneSigDB Published Gene Signatures
Set type: PubMedID
Association: gene-PubMedID associations by PubMedID of publication reporting gene signature
Measurement: association by data aggregation

Genes (61):
AKR1C1, AKR1C2, APOD, ATF3, ATP9A, BAK1, BST2, CLDN9, CLU, CPT1A, EDN1, EFEMP1, EFNA1, EFNB2, ENC1, EPAS1, ESR1, GADD45A, GDF15, GDPD3, GPER1, GPRC5A, IFI27, IFIT1, INHBB,
IRF6, ISG15, KRT86, LIN7A, MME, MYO1B, NAT1, NFKBIA, NQO1, OAS1, OAS3, OASL, PAPSS2, PCSK2, PCSK6, PMEPA1, PMP22, PRKCD, RGS16, RND3, RPRM, SEMA4C, SERPINE1, SH3BGRL, SH3BP4,
SHANK2, SLC24A3, SOCS2, SOX4, SSBP2, STAT1, STC1, TLE1, TNS3, TSC22D3, TXNIP

Study: PMID:15831674
Link: http://genesigdb.org/genesigdb/signaturedetail.jsp?signatureId=15831674-Table2
